Gene set: METABOLITE LEVELS
Species: Homo sapiens
Database: Enrichr library GWAS Catalog 2025
Set type: genes mapped to variants associated with a trait
Resource: https://www.ebi.ac.uk/gwas

Genes (1444):
ATOH7, XPO7, TBC1D22A, AGPAT4, FAM53B, ACADVL, DAB2IP, YTHDC2, PCMTD1, DPYD, TNKS, RASGRP1, MRAP2, SLITRK3, UPP1, GOLGA8G, SNX30, HIVEP1, SIRPB1, ACOXL, TRPM6, ONECUT1, APOA1, TOMM7, MRPL19,
FAM9B, CDCP1, EHMT1, MIPOL1, RTEL1, ALDH18A1, MAP10, ST8SIA2, GSDMC, CDC16, DYNC1I2, SNX18, TRPM5, MYO1E, ZNF616, CERS4, CSGALNACT2, CHM, LGSN, NEIL3, GPATCH2L, PHB1, TNFSF9, POLR2B, EMP2,
ACTL7B, FAM81A, ANO3, SLITRK2, ARHGAP28, NHLH2, VPS37A, PANK3, CAPRIN2, ARHGAP26, ARL15, OR11H6, KCNJ2, MTFR2, ACTR2, HERC6, TMEM106C, KMO, SNX20, PAIP2B, RAB3IL1, ADAMTS1, BOD1, TCF7L2, DYNLT2,
MEX3C, TYW1, LPIN1, TCEAL4, ADD3, HLF, DACH1, TMEM87B, SPRYD4, ATP2B2, FADS3, UGT8, RPS11, DKK1, KIF2A, RIN2, TECTB, NANP, RXRG, ATP6V1B2, IGF2BP2, DCHS1, EIF4EBP3, CYP1B1, APOB,
PRKACG, PRSS12, RAD18, DYRK2, AKAP13, NLGN4X, UGCG, FCGBP, CRMP1, CNTN6, GSC2, LMBR1, RHOJ, CCDC82, KCNJ16, PSAT1, MACIR, BZW2, TF, CLRN3, PSMG1, PRRC2A, TGIF1, DVL2, NXF2B,
TMEM163, MEIG1, SETD4, ZNF248, ASCC1, ZFP36L2, GPRC6A, SFXN1, MSGN1, ACTRT3, ANXA3, CCNJL, TRAM1L1, WWOX, UGT2B11, DISC1, FUT4, E2F3, BAMBI, VAPA, F2RL3, BTNL9, MSX2, FADS1, SYT4,
ZNF467, KIF18A, NKX3-2, CCL14, CYP4F2, MON1B, OR1B1, RAP1GAP, MAPRE2, ISX, NIFK, NKAIN3, HPR, TUBAL3, MEAK7, MRPL39, UCHL3, PAPPA, FSCB, TTC39C, SLC24A3, ZNF680, APOA4, MGMT, PPP1R26,
PRDM9, ESD, ZNF107, AFAP1L2, RAP2B, ABO, MICU2, RETNLB, CPS1, CDH2, USPL1, MYOD1, OTUD4, NOBOX, WNT5A, VCX3A, TTC32, LIPC, CDKN1B, EIF4G2, TECRL, CELSR2, TMEM69, CHD6, AFF3,
PIERCE1, KHDC1, MSI2, FOXP1, TGFB1I1, ZC3H7A, SYT10, TIMP3, NIPSNAP3A, VRK1, SLC1A1, MYCN, MAN1A1, TMEM70, PTPRK, MACROD2, KLF15, FZD7, ICE2, HOXD1, RAB32, DBX1, SCIN, ARFGEF3, FBXO33,
ENTHD1, MYO10, ANO2, STMN2, DGKB, SDCCAG8, POLR1F, FOXN3, LRR1, CTNNA3, ARV1, DUSP3, SGO1, TSPAN19, IYD, ZNF704, ABCA5, DCP1B, LRIG2, LIN28B, CEP19, SLC14A2, EBAG9, TBC1D15, NAT10,
CAMSAP2, CMTM7, CCT5, SLC6A15, AKR1C1, EBF3, LGI2, MRO, EPS8, NRN1, TNFSF15, HECTD4, DMXL1, CCL19, HMGCS2, SPAG9, CCDC77, PRRC1, SLC7A2, CHCHD3, MAP2K7, FAM227B, FAM107B, PIK3C2G, DPF3,
HSD17B2, BTG1, RFC5, ASCC3, LAMA4, HBP1, NME1, HUS1B, MT1HL1, ZMYND8, TBC1D19, SELENOK, THUMPD2, RTKN2, SALL3, TMEM14A, RPL17, SERPINB10, NCOA2, BRD1, ERICH1, SPINK1, SLC1A4, NCAPG2, ZNF212,
POC5, OR2S2, CAPN3, NDST3, SRL, TFB2M, GRB10, RER1, ATP8B2, INTS13, SLITRK5, NUDT19, PDHA2, PMAIP1, GOLGA7, TLCD4, COL5A1, NRG4, PITPNA, ZNF385D, LURAP1L, ARL8B, GDAP2, HTR3C, CEP170,
GHSR, MAGEC3, AGXT2, MCCC2, RYBP, PITRM1, UQCRC1, SREK1, UBE2E2, SHISA2, FBXL3, AQP4, NARS2, CCDC6, DNAJC21, KIF2B, FCRL6, ASB4, NAT2, CERKL, GSTO1, ST3GAL4, CLNK, RBFOX1, ALCAM,
NAT8, PCDH8, LAPTM4B, DHX35, GNG13, ATP9B, ADAM10, TAF4, DAP, FTHL17, ACTR3, ZPR1, AP3B1, CLTCL1, OVCH1, SCN7A, ABHD4, NAALAD2, PLCB1, NR2F2, CXCL2, RNF113B, GOLPH3, MGST1, IFT54,
ATP5MC2, PNISR, CASR, SESN1, STON2, NEBL, HP, DEPDC1B, PFKFB3, SLC10A2, UGGT1, ELOVL5, ABCA1, RGMA, MTNR1B, HSP90B1, ERBB4, FGFR3, NRK, DSC3, KCNH5, DUSP11, MUSK, FSD1L, CXXC4,
OC90, GDF5, PLCXD3, BRIX1, GNAO1, SLBP, NR1D2, SEL1L2, TLDC2, SFI1, C1QTNF7, PFN3, PPM1L, BUD13, GRIN2A, CR1, KBTBD3, SYT7, ARHGAP15, CUL1, CAPN7, NAT1, CNTN3, HDHD3, HSPB8,
PLCG2, RPP25L, HPGD, SERPINA1, NCR1, DMRTA1, CCDC186, GIT2, TDG, ZFP36L1, MTMR6, IL5RA, USP25, GNAL, CYTL1, ATP2C2, TSNAX, COX11, CCNB2, ZNF695, ARSI, APOC3, MATR3, OR2Z1, ANK3,
SSTR2, ZXDC, TSLIG3A, DDI1, PRCP, CDC42, JAM2, UBAC2, ITGB8, SV2B, NMUR2, SGMS2, EREG, FXR1, SOWAHB, GNRH1, TPRKB, ASB1, MRE11, GLS2, TGFBR2, PGM5, FANCM, CDRT15, SNX19,
EPC1, RBM19, RTN4IP1, RETREG1, CPEB4, ABCC8, SERPINA7, EFNB2, ABHD16A, SPOCK1, PAXIP1, GOT2, TET2, LANCL2, MCEE, EPC2, ALDH1B1, CCL25, PIK3R6, RBM26, MCF2, COL22A1, RFXAP, STAT1, WRN,
CREB3L2, TP63, TG, BLOC1S5, FEN1, PDE10A, PIMREG, CPZ, TGM3, WNT4, FHL5, SF3B2, FOXG1, SPRY1, SNX9, GCM2, PRPF40A, WDR64, KALRN, TCTA, TRAF6, PEX14, TRPM8, AGA, SLC8A3,
NOX3, DLC1, EIF3H, FAR2, PARVG, GLT1D1, NUDCD1, SLC2A12, CSNK1G3, PIGR, LCTL, NFKB2, LANCL1, ICE1, CADM2, ITGBL1, MAK16, RNF111, RPUSD4, NCAM2, TNFRSF11B, KCNMB4, PRPS2, PAPOLG, FOXO1,
RAB3C, PCLO, DGCR8, TMCO6, HEXB, MAN2B2, PDE7A, LRRC2, LYSMD3, QRFPR, ACBD3, ZNF236, ATIC, DHFR2, ASB9, LAMA2, UGT2B28, KCNAB2, G6PC2, EXD2, ADAMTS3, CYLC2, NKX2-4, PLAA, ACTN2,
PRODH, PCDH9, PNPLA3, VAMP4, ALPK3, EDEM1, LEMD2, DNAJB9, PCTP, PHACTR1, BLOC1S4, ZNG1B, PHF14, ACADM, POR, TOP1, GCKR, PITX3, NUP35, OSBPL8, SAMM50, UTP18, SKP2, GPR15LG, RPL35A,
TLR4, ATF2, OR11L1, HMX2, CRIPTO, ABRA, TMEM126B, MCPH1, KBTBD8, GPR137B, SYNE2, KLHL32, MGST3, SASH1, CDH19, GPR83, TPRA1, HPS1, CDH7, FH, FABP4, AGBL4, TYRP1, EVPL, ITPR1,
SLC30A3, ECPAS, SVIL, STAC, GCFC2, FARSB, EGFR, SLC7A1, POTEB, CDKAL1, SAMD13, RSPO3, SORT1, SLC25A20, DHRS12, CCDC121, GBGT1, HFM1, PIK3R3, MIS12, REG3G, ELF5, ARSB, PPP2R2C, DHX38,
DCBLD2, VSTM2A, PLCB4, EN2, EFNA5, TRAPPC10, OR2AG1, SUB1, DERL1, CAVIN2, SLC24A5, MYO1B, SLAIN1, SLCO5A1, FAM209B, USP15, GALNT17, PIGX, AFTPH, SCN1B, PIGN, BABAM2, DMAP1, RPS24, MBL2,
CKAP4, ASB5, PALM2AKAP2, CLEC1A, HSBP1, ZDHHC17, MYL3, CLIP4, BTD, GAPT, NETO1, CABYR, DIAPH3, RHEB, EHD3, SCML1, CCDC54, P2RY1, CCN1, LUM, ADH1B, DACH2, SPC25, ANXA1, MKLN1,
SEMA3C, TNFSF13B, FOXP4, MYOCD, TOM1L1, ANKRD50, TNXB, ALPK2, EGFL7, PDCL2, RCHY1, SCCPDH, CDKN2B, TRIB1, FDFT1, PPRC1, SLC6A5, BTBD16, GNPDA2, LPL, PAPOLA, NBEA, NCAPD3, DCAF4, DUSP1,
TFB1M, CHD9, PROX1, TMEM258, SETX, AQP9, MEX3A, SNX10, PFKM, SLC10A1, CAND1, FNDC4, FBXL4, APH1B, MCM9, TRIM71, TPD52L3, XCL1, ZC2HC1A, MAP1LC3B, CLRN2, FGF12, GCK, SLC16A10, SLC44A4,
NDUFA10, KLF9, ELOVL2, PPP1R3B, MNMIP1, PGD, ERGIC2, DSEL, PTTG2, LHFPL2, MAS1, FAM124A, ALOX15B, HERPUD1, MSANTD4, TFAM, GLDC, STK39, LHX5, CRYBB1, FAM133A, PXYLP1, TK2, EBNA1BP2, TTC27,
PSRC1, ZNF18, DACT1, OLFM3, CDH4, POPDC3, RAB12, RIOK2, CACNG3, ZDHHC6, GOLT1A, CBX3, SLITRK1, CLVS2, HAPLN1, BEGAIN, HSPH1, LTN1, SMAD3, PF4, GDE1, HOGA1, TMCO5A, ALG1, ACTL8,
ADAMTS15, PI4KA, RHOH, GLI3, TMX3, PDCD5, ZNF485, FAM135B, DIO2, TRIP12, PAX4, IFI44, KIF26B, DTX4, DUSP26, UCHL1, RTTN, NDC80, BCL10, MTRR, PIK3IP1, ZBTB38, DDX20, PRKN, KCNJ3,
NTAN1, BIN1, DPYSL3, MC3R, ACTL7A, NXPH2, NTS, ABCB7, SLC9A9, HDAC9, ZNF800, CHI3L1, B3GALT2, ACE, LBX1, BCL11B, MAP1LC3C, DDX1, HOOK1, UBL7, PPBP, IPMK, TBC1D2, POU2AF2, SCD,
CLDN10, SLC25A1, CNOT12, ACAP2, GAP43, COMMD6, REC8, RBM43, MPHOSPH10, PTPRG, NTSR2, HGSNAT, VRK2, TM9SF2, GMNN, ATP2A3, ZFHX3, SLC6A11, PTN, RASGRP3, RNF39, ACP3, SP5, DFFB, NDUFS6,
CDKN3, DOK2, A4GALT, RASL11B, CHIA, SIX3, TMEM176A, DGCR6, KLC2, SLC16A9, TAFA4, BHMT, CETP, ERCC5, C2CD5, ANGPT2, ZNF229, RYR2, FOXC2, MYSM1, SLC24A2, RFK, LRRC8C, FKBP9, SMIM11,
MTFR1, HDGFL1, DNAJC2, HBS1L, MS4A14, PNOC, DLL4, NPAS3, CYP7B1, MOGAT2, LRRCC1, CTDSP2, GALNT7, E2F7, MNDA, MCC, MYOM2, FXYD4, ROBO2, TUSC3, DRD5, ACOT9, GCLM, LMCD1, PCCA,
LRRN1, SLC34A2, VDAC1, ALPL, STIM2, SERPINI2, BDKRB1, ASTN2, PIK3CG, LDLR, EDEM3, UGT1A8, PCP4, MAP3K15, GLRX, TRDN, HYAL4, YEATS4, ALDH4A1, TBC1D2B, GABRA5, VGLL3, SLC39A8, SEMA6B, GREM1,
TXNDC2, NSG2, SNAPC1, CSF3R, SACS, LPCAT1, TRPM3, FNTB, ATG101, DIO3, GPR6, GLTPD2, RBM24, ABCB11, API5, NXPH1, RPL39, ADAMTS8, WDSUB1, PEX11G, ADGRB3, FOXF2, NLGN1, DDX18, VPS8,
MC1R, BNIP3, SLC25A24, CA10, COG5, RDH14, TOPORS, GNGT2, A2ML1, AKR1C8, CRYAA, RNF149, ACADS, ZBED4, TIMCC, ADAMTSL1, RIF1, TAT, TSPYL4, COL5A2, VEZF1, PCSK9, HNMT, DNER, C1QL2,
NAPG, MFHAS1, TFAP2A, SPATA16, ABCA7, PON1, HS2ST1, NABP1, MTBP, FMO1, IRAG1, ESS2, ADARB2, METTL22, GYPC, ALDH7A1, DBF4, RPS29, MNX1, OR1D2, CLASP2, NTNG1, IRS1, PPP2R5C, FFAR2,
DPYSL4, GC, OLFML1, PTH2R, NHP2, B3GALT5, DAZL, USP20, ESR2, WASF3, NDFIP2, POU3F2, NXPE4, DTD1, COA6, CEP89, EIF4E3, PDHA1, EGLN1, ADGRF1, MEP1B, DCTD, RGS21, EVX2, CFAP58,
NPAS2, PPM1K, KCNV1, TPST2, GBA3, PAX1, SLCO1B1, PHF20L1, NMNAT3, TBX3, FMR1NB, EDN3, UBQLN1, SLC6A13, CHIC2, DCDC2C, CHST9, NOVA1, DNAH11, CCPG1, SERPINI1, DOCK7, GPAM, SPSB1, APOE,
CBR1, NEFM, CEP162, CA5A, AMY1C, CHGB, ANKEF1, HOXA13, SCFD1, DICER1, NEUROG3, CHCHD2, FBXL17, SEPHS1, CEP164, PDGFD, SLC5A9, L1TD1, SELENOM, FADS2, JMJD1C, SHQ1, TRPA1, SYK, SUCLG2,
PHF3, CD2AP, SGPP1, COL4A1, ARHGAP20, PSORS1C2, EDA, SNRNP48, CYP4V2, TSPO, MDH1B, CYRIB, SYN3, AK7, AURKA, GAS2L1, CFAP54, SMC3, CD109, DSC2, ZFYVE1, ZNF675, TAP1, SLC2A4, CCDC66,
RIPOR3, SI, CCL13, TMEM47, SDCBP2, REG1A, CYB5R2, TMPRSS11D, SLC30A8, GTF3C2, RIGI, TMTC4, UNC13C, TASOR, VPS16, SAMD9L, NTSR1, TAX1BP1, CDKN2AIP, POLE, TEDDM1, PPP4R1, ZFHX4, RNF180, STIM1,
RPP30, TVP23A, PPP2R2D, SYNE3, LYPD1, ZFYVE28, GPC5, ECHDC3, PREX2, PLTP, IKBKE, ZNF280A, DLK1, PLEKHS1, APOA5, ABHD16B, ETFDH, ALDH1L1, FBXO15, FAM114A2, BBS12, LRRTM1, TMEM11, ATP10D, SCLT1,
SNRPB2, NEXMIF, TREML1, UNC80, EFEMP1, EEF2KMT, SUCO, PMP22, TUSC1, ENY2, PHTF2, TES, SMOX, MMP21, CCNG1, ZNF503, COQ8A, NME8, SEMA3E, BTBD3, DMRT3, PRDM15, CLMN, HDAC2, ROBO1,
MEGF9, IKZF2, SLC35D2, CLDN18, ZPBP, GRK6, RNASEH2B, SMAD4, PYROXD2, CUBN, ANO5, FRMD1, CSMD3, PPM1B, ABRAXAS1, KCTD16, ATXN1, MIA2, MRPS9, INPP4B, FAM184A, RFLNB, ZFAT, CHMP1B, MGST2,
LRRC8B, USP24, RBL2, COX18, PUS7L, SEC61G, ZNF219, GALR1, STRN, CHD2, SPON1, ZNF491, SPATA6, HSPA4, ACOT7, PRKACB, HIF1AN, WDR72, GAS2, ANKRD30A, RHOBTB1, CCDC73, IZUMO4, IER2, FEZF2,
TM4SF5, ZNF608, HMMR, RBM33, GSTM2, TREML4, IGFBP5, PAPLN, TRIM44, RIMKLB, ITGA1, FEZ2, SOAT1, PLEK, SLC1A5, PKD1L2, TRIM55, CXCL5, SCN3A, ABHD10, FRMD3, DPPA4, PTPRT, OR8B4, CCDC92,
SLC30A5, MED20, OBI1, NACA2, PPIF, ABLIM1, UBR3, ASB17, DEFB1, PADI1, TGM6, MBOAT1, PRLR, TRPS1, CMBL, SPTLC3, MAF, ZFPM2, EMB, CEP83, RSU1, RAD51AP2, PRKCE, EAPP, NPY1R,
TMEM9, CLDND2, PDYN, F12, LYZL1, SGMS1, KLKB1, PTPRD, RCBTB2, DCDC1, RPL30, CEP55, EIF2A, HMGCR, NIPSNAP3B, ATP9A, EFCAB11, ME2, CLASP1, GPR141, RAB22A, DMAC1, ARAP3, BLOC1S6, ZMAT3,
RBKS, EML4, SIX2, FSHB, CNTN4, AADAT, FSHR, RPF2, PDSS2, ZNF572, COMMD7, ANGPTL3, TNN, ICOS, CD302, GHITM, TNC, MAGI2, SQLE, YARS2, MEIS1, COPS4, UNC79, ITGA6, SOX4,
ACADL, HOMER1, PLAAT1, CPT2, ZP4, PACRGL, VN1R4, EDN2, CACNA2D4, TTC12, LRATD2, FOXN1, BYSL, UBE2E1, GRID2, ATP6AP2, POP4, NOL4L, ZNF614, SSR3, UBE2NL, ZNF441, TMEM167A, NCAPG, PUM3,
SLC6A12, PHGDH, INTS10, LRRC1, MALT1, ITIH5, KIF16B, ZNF519, BHMT2, FARS2, GRIK3, GUF1, PSMD14, TCF21, MRTFB, RGS13, KIAA0586, POU4F2, GALNT2, DEK, DLG1, CDYL2, ATOH1, FAM180A, SLF2,
ZDHHC21, SH2D4B, KCTD18, KDM8, ERMN, GLIS3, GRAMD2B, ALMS1, KCNJ15, MYRF, GK2, TEC, RIT2, RALB, SORCS3, CASP14, KCNV2, SEC23A, ZFR, TMPO, TMX4, KIAA1328, ASPHD2, SGPL1, AFG2A,
CTDP1, RNF182, WWC1, TMEM158, TMF1, NAP1L3, METAP2, MINAR1, OXA1L, BEST1, SNAPC4, ARHGAP18, NOG, USF3, RPA1, NRG3, GALC, STX2, ADAMTS12
